Set: GOBP_PROMOTER_CLEARANCE_DURING_DNA_TEMPLATED_TRANSCRIPTION
Species: Homo sapiens
Database: MSigDB 2026.2.Hs, GO biological process
Description: promoter clearance during DNA-templated transcription
Exact source: GO:0001109

Members (9):
- CDK11B (cyclin dependent kinase 11B)
- WDR82 (WD repeat domain 82)
- PPP1R10 (protein phosphatase 1 regulatory subunit 10)
- TOX4 (TOX high mobility group box family member 4)
- RPRD1A (regulation of nuclear pre-mRNA domain containing 1A)
- CDK11A (cyclin dependent kinase 11A)
- SUB1 (SUB1 regulator of transcription)
- RPRD1B (regulation of nuclear pre-mRNA domain containing 1B)
- PPP1CA (protein phosphatase 1 catalytic subunit alpha)
